Organism: Homo sapiens
Source: miEAA, NPInter precursor

microRNAs (1):
- hsa-mir-6838

microRNA set: RP1-225E12.2
